Gene set: nafamostat
Species: Homo sapiens
Database: Harmonizome dataset Guide to Pharmacology Chemical Ligands of Receptors
Link: http://www.guidetopharmacology.org/GRAC/LigandDisplayForward?ligandId=4262
Set type: ligand (chemical)
Association: receptor-ligand (chemical) associations by expert curation
Measurement: association by literature curation

Genes (8):
ASIC1, ASIC2, ASIC3, C1R, F10, PRSS1, TPSAB1, TRPM7
